16135788-Table24
Homo sapiens, Harmonizome dataset GeneSigDB Published Gene Signatures

Study: PMID:16135788
Link: http://genesigdb.org/genesigdb/signaturedetail.jsp?signatureId=16135788-Table24
Set type: PubMedID
Association: gene-PubMedID associations by PubMedID of publication reporting gene signature
Measurement: association by data aggregation

Genes (382):
PLAGL1, NAA15, HDDC2, TXNL4A, GRTP1, RNF182, RSPO3, FADS2, LGALS3BP, B3GNT5, HAUS6, MIR147B, PWP1, ALAS1, ZNHIT1, RAMP1, CREB3, DNAJC15, CDC42, PRR7, EGFR, AFF3, TAP2, ETV3, EHD4,
EBP, SLC4A7, CDC25A, LY6E, LIF, PBK, NOP16, MICA, HPSE, GTF2A2, LAMA4, HADH, CLK4, TIAL1, LBR, PTP4A1, BNIP3, BST2, SLBP, DYNLT3, SERF1A, RGS20, PDCD2, CDCP1, APBB2,
TRIB1, SIX2, SHTN1, SAMHD1, EPHA2, CSE1L, HYPK, IGF2BP3, NPTX1, DENND2A, PSMB9, RNF138, DUSP6, STC2, HACD1, ABHD3, WWC3, DUSP9, CFAP299, GAL, SACM1L, OGFRL1, ITGA10, PRR16, CCNE2,
MYBL1, HPF1, MAGEA3, TRIM9, IER5, S100A2, GRPEL1, SMS, HIGD1A, SUCLA2, E2F5, MXRA5, TPD52, DAPL1, CAVIN2, AK2, BOLA2, ING2, PPA2, NMT2, SRGN, CYB5B, NOC2L, TRPC4, GTF2H2,
OSTM1, RBFOX2, FANCI, AFG2B, DRAP1, ACOT9, CASD1, GASK1B, PARP12, HSPA1A, C11ORF48, IFT25, PPIF, SOD2, NDUFAB1, TRIM8, GNL3, EIF4G3, CD9, CTSC, CITED2, CAV1, FAM216A, GALNT14, TMEM33,
FGF2, PSMB8, POP7, CELF1, MRS2, PRSS23, DIO3, CALHM6, GNG11, PRDX3, MRPS17, VRK1, ADGRL2, AURKA, CYP1B1, TNFRSF6B, MTOR, SDHB, NDUFV2, USP6, KAT2B, FASTKD4, IL13RA2, RAB9A, HMGA1,
ZNF45, SRPK1, PTGER4, RP2, MAN1A1, LAP3, SEPTIN9, ATRX, APOO, DVL1, UCHL5, DUSP7, APIP, HERC2P9, LYPLA1, ATAD3A, MAGEA1, ZFPM2, TMEM14B, AGER, SCG2, SLC16A2, SMARCA5, NDUFAF3, TACC2,
EXOSC10, TFDP1, TGM2, POU4F1, AASDHPPT, TCERG1, ATP5ME, BAMBI, CACYBP, NTN4, CKLF-CMTM1, PDLIM5, DLEU2, NRG1, SGK1, SACS, LOXL1, CTBP1, ATP2B1, HMGCS1, GLYR1, CXCL3, MRPL13, TARDBP, DBNDD2,
MATCAP2, HSPA4L, CD70, PDHA1, PRAME, HSPH1, MAP7D2, KBTBD11, MX2, TLCD4, SUSD5, PPP4R4, HSPA9, FH, MEF2A, CYYR1, PDLIM3, MAD2L1, UBE2V2, MAGEA12, IDH3A, AIMP1, ELOVL6, CXCL8, IFI27,
SMC3, PALMD, PDCD5, MIOS, HLA-B, CASP7, PLK2, B3GALNT1, ABCE1, RRAS2, CXCL5, TEX30, BBIP1, CCR8, MAGEA5P, TPM1, ISYNA1, S100A8, KYNU, TMSB4Y, MTAP, DLAT, TNFRSF11B, SHOC2, AKR1B1,
SLCO4A1, GLRX2, ADAM12, BDKRB1, SFXN1, ERCC6L, TNFRSF21, CCNE1, EIF4E, COX7B, CSTB, ARSJ, TSPAN13, IFT74, MTERF3, HK2, MED28, GDF15, SRM, BAALC, DOCK1, NSMCE4A, HLA-C, DEF8, SNRPA1,
BST1, FIP1L1, BDKRB2, NCAPG, EXOSC8, EIF1AX, PNN, FJX1, GOLGA8A, FGF12, FGF5, SPCS3, PRDX2, GLT8D1, MAPK6, UCHL1, NT5E, TLE4, ZNF385D, BDNF, CXCL2, SLITRK5, CAND2, TAP1, SCML1,
GLRX3, TBC1D4, SLC1A6, HSPA4, RASA1, SFRP2, WNT5B, CXCL6, IL4R, COX5A, SPON2, POLR3G, INPP4B, HS3ST1, SLC29A1, NUDC, ADAMTS2, DCK, TMEM47, SLC39A8, TSTD1, CSAG2, SORBS2, HCCS, GALNT7,
SLC25A37, SEMA3C, TWIST1, PNISR, LSM5, BMP2K, COG8, TM4SF1, CKLF, SHISA2, CTPS1, ARGLU1, STEAP3, NUP58, GLA, MACROH2A1, PLCB4, ADAMTS1, SELENOW, OPN3, HSPA1B, STAM, RGS4, CENPV, CAT,
CSTF3, HNRNPD, TPD52L1, TFPI2, TM4SF18, CAV2, FOCAD, C11orf24, C1QBP, MAEA, TMEFF1, QDPR, PIGA, SMURF2, ABI3BP, VPS4B, RWDD3, MID1, MX1, OAS3, CXCL1, SAC3D1, GAR1, PDS5A, NDC80,
TRABD2A, ENOPH1, SMN1, RNF6, PDE4DIP, AP2B1, DUSP4
